regulation of Rap protein signal transduction
Mus musculus, Gene Ontology annotations

Any process that modulates the frequency, rate or extent of Rap protein signal transduction.

Identifier: GO:0032487
Parent terms: is a regulation of small GTPase mediated signal transduction
Regulates: regulates Rap protein signal transduction
Aspect: biological process
Evidence codes: IDA direct assay; IEA electronic annotation; IMP mutant phenotype; ISO sequence orthology

Genes annotated directly (5):
- Cxcl13 (C-X-C motif chemokine ligand 13): involved in, IDA (part of chemokine-mediated signaling pathway) PMID:15972452
- Timp2 (tissue inhibitor of metalloproteinase 2): involved in, ISO
- Rdx (radixin): involved in, ISO; IEA
- Cbl (Cbl proto-oncogene): acts upstream of or within, IMP PMID:12671687
- Kif14 (kinesin family member 14): acts upstream of or within, ISO PMID:23209302
